GAD Gene-Disease Associations
Organism: Homo sapiens
Source: Harmonizome
Gene-disease associations curated from genetic association studies

adrenal cortex neoplasms; cell transformation, neoplastic: BRAF, CTNNB1
  disease cluster belonging to disease group cancer (Genetic Association Database)
coronary artery disease; coronary stenosis; graft occlusion, vascular: ACE
  disease cluster belonging to disease group cardiovascular (Genetic Association Database)
atherosclerosis, coronary; lipid metabolism disorders: LCAT
  disease cluster belonging to disease group cardiovascular (Genetic Association Database)
solid tumors: ABCB1, ABCC1, ABCG2, FLT4, KDR
  disease cluster belonging to disease group cancer (Genetic Association Database)
carcinoma, squamous cell; oropharyngeal neoplasms; squamous cell carcinoma; tumor of oropharynx: TP53
  disease cluster belonging to disease group cancer (Genetic Association Database)
myocardial infarct; carotid intima-media thickness: TNFRSF1A
  disease cluster belonging to disease group cardiovascular (Genetic Association Database)
cardiomyopathy, dilated; genetic diseases, inborn: TNNI3
  disease cluster belonging to disease group cardiovascular (Genetic Association Database)
liver diseases; porphyria cutanea tarda; siderosis: HFE
  disease cluster belonging to disease group unknown (Genetic Association Database)
exercise-induced changes in insulin: ACE
  disease cluster belonging to disease group aging (Genetic Association Database)
cardiomyopathy, dilated; inflammation; myocarditis; ventricular dysfunction, left: HLA-DQB1
  disease cluster belonging to disease group cardiovascular (Genetic Association Database)
respiratory syncytial virus (rsv): CXCL8
  disease cluster belonging to disease group other (Genetic Association Database)
plasma factor xiii: F8
  disease cluster belonging to disease group metabolic (Genetic Association Database)
birth weight; pre-eclampsia: AR
  disease cluster belonging to disease group unknown (Genetic Association Database)
hypertension; nephrotic syndrome: ACE, CYP11B2, NOS3
  disease cluster belonging to disease group cardiovascular (Genetic Association Database)
diabetes mellitus type ii; diabetes mellitus, type 2; myocardial infarction: CETP, WRN
  disease cluster belonging to disease group metabolic (Genetic Association Database)
arthritis, rheumatoid; cholangitis, sclerosing; churg-strauss syndrome; colitis, ulcerative; crohn disease; lupus erythematosus, systemic; multiple sclerosis; psoriasis: MT-ND5, UCP2
  disease cluster belonging to disease group immune (Genetic Association Database)
hypertension; stroke, lacunar; atherothrombotic brain infarction: HLA-DQA1
  disease cluster belonging to disease group cardiovascular (Genetic Association Database)
blood transfusion complications: ITGA2, ITGA2B, ITGB1
  disease cluster belonging to disease group cardiovascular (Genetic Association Database)
cell transformation, neoplastic; cervical neoplasm; uterine cervical neoplasms: MTHFR
  disease cluster belonging to disease group cancer (Genetic Association Database)
recurrent oral ulcers: HLA-DRB1
  disease cluster belonging to disease group other (Genetic Association Database)
arrhythmias, cardiac; brugada syndrome: KCNJ8
  disease cluster belonging to disease group cardiovascular (Genetic Association Database)
ductus arteriosus, patent; patent ductus arteriosus; premature birth: CYP2C8, CYP2C9
  disease cluster belonging to disease group cardiovascular (Genetic Association Database)
disorder of the optic nerve; glaucoma, open-angle; optic nerve diseases: HSPA1A
  disease cluster belonging to disease group vision (Genetic Association Database)
anemia, sickle cell; bone diseases; sickle cell anemia: BMP4
  disease cluster belonging to disease group hematological (Genetic Association Database)
somatic anxiety: TPH1
  disease cluster belonging to disease group psych (Genetic Association Database)
optic atrophy, hereditary, leber; vision disorders: MT-ND4, MT-ND6, MT-ND1
  disease cluster belonging to disease group vision (Genetic Association Database)
myocardial infarct; depression; cardiac death; heart failure; angina; arrhythmia, cardiac: SLC6A4
  disease cluster belonging to disease group cardiovascular (Genetic Association Database)
lung neoplasms; neoplasms, glandular and epithelial: EGFR, KRAS
  disease cluster belonging to disease group cancer (Genetic Association Database)
alveolar bone loss; mandibular diseases; maxillary diseases; periodontal diseases; tooth loss: IL1A, IL1B
  disease cluster belonging to disease group unknown (Genetic Association Database)
serum lipid levels: PPARA
  disease cluster belonging to disease group metabolic (Genetic Association Database)
